Transcription factor: SOX11 (SRY-box transcription factor 11)
Species: Homo sapiens
Database: ChEA3 tissue library, muscle
Content: genes co-expressed with the factor in samples of this tissue

Co-expressed genes (299):
KIAA1549, NES, CDK6, GPC2, SPTAN1, PALM2AKAP2, STMN1, NCAM1, PNMA8A, C5orf24, PURB, NUAK1, AJUBA, ETV5, MOB1B, NPNT, MAPRE1, ZNF286A, IGFBPL1, CTNNA1, TCAF1, ARMCX2, CERS6, CRMP1, PANK3,
CCDC88A, C21orf91, MLLT11, B3GALT2, CDK5R1, KIF5B, TEAD2, CSRNP2, MACF1, LYPD6, TSPYL4, LDLRAD3, RAB15, EHD4, DBN1, ADORA1, TUBA1A, EPHB3, NCKAP5L, MRAS, CD24, SMARCE1, RC3H2, CELF2, SCYL2,
DIPK2A, MAGEF1, WWC2, LZTS1, CLSTN2, WWTR1, UBTD2, TRIM55, ST8SIA2, CCDC54, CASP3, HHAT, TET3, PRKX, TP53I3, NCS1, KCNH1, ANKRD1, VASH1, DTX4, KLF5, ARMCX3, ELAVL2, PLXNA1, ATAT1,
CLCN5, PTPN21, JPT1, FAM171A2, SPTBN1, PNMA1, NBPF26, CTNND1, DYNC1I2, HEYL, SPIN1, SPATS2L, PCGF3, OLFML2A, FARP1, ZNF260, ARHGAP39, PCDH19, DCLK2, MAP3K7, PGBD5, PCDHB12, VN1R83P, ADGRL3, ENO1P2,
PHF20L1, TP53BP1, CYTH2, PCDHB14, CHD4, KIF2A, TRAF4, DAG1, TUBB6, EIF4G2, CNN3, TIA1, CCNY, FSCN2, STK39, MEX3A, GDF11, VASH2, FAT1, PPP4R1, EXOC5, XKR6, PDE10A, CCDC8, CFAP20,
CAPRIN1, SLC6A16, MIB1, ITGA6, TMEM255A, JAM3, NUP93, CKAP2, TGIF2, TMEM169, PALLD, SEMA4C, HDAC2, TRIM44, SHROOM2, MTCL2, RASGRF1, BOK, TCF12, LUZP1, ZSWIM6, KCNMB4, SRSF6, TENM3, MAPK1IP1L,
CTNNB1, MBOAT2, ZNF711, MAPK1, PABPC5, VPS37B, TDG, ANKRD50, NAP1L1, TNNT2, LRRC1, FCHSD2, KIDINS220, LRCH1, MAP1A, ZBED4, GATAD2A, LRP8, RBM12, SUCO, AL590762.7, CACHD1, UBE2J1, MYEF2, ADGRA1,
PBRM1, BMPR2, XPR1, RBMS1, ADAM19, SKP2, VCL, CCNG2, SGPL1, CCNJL, DAPK1, DCLK1, MAP4K4, RASSF4, PTTG1IP, NRAS, TANC2, MXRA7, SHD, ENTPD4, ADNP2, REST, RP11-382A20.3, P3H2, EXOG,
PTGFRN, DDX5, YWHAQ, AZIN1, NAP1L3, SAMTOR, PLEKHG2, NONO, DIP2B, VGLL4, PACSIN1, PAG1, TSPAN12, BTG1, MICALL1, PEA15, CORO7-PAM16, VPS35, CDC42EP3, MTND1P21, MAGED2, TCF3, DENND5A, CSNK2A2, XRCC5,
ZC2HC1A, ITGA4, SRGAP2, MAP6, MMP11, RP11-56H7.2, SOX8, MEGF10, PAPSS1, ABI2, MTSS2, SMARCC1, KDM5B, CORO7, TSPYL3, DPYSL4, PRRC2B, ZNF618, MTMR9, ANTXR1, RTKN, ZNRF3, PARD6G, ARL5B, ZNF300,
SAMD5, CDH15, CHD3, DISP3, SLF2, SUGP2, CHRNA1, LDAH, XRCC4, STK38, EPHA4, FNBP1L, PCDHB10, PPFIBP1, LSM11, CACNG4, PPM1E, SMARCA4, SLC38A1, PRR5, NCBP2, TRAK2, GPR153, HEPH, PCDHB18P,
RAD21, DHX9, ZNF28, EGLN3, EPHA7, ADGRG6, NHSL1, TIAM1, PRMT2, PCDHB2, ZC4H2, HS2ST1, TSC22D2, ZBTB5, TRIM36, TP53INP1, ZNF730, CSRNP3, SEPTIN7, RNF217, IRX5, SHF, RPL17P19, VAV2
